Organism: Homo sapiens
Source: Enrichr library GO Biological Process 2026
Set type: genes annotated to a Gene Ontology biological process
Resource: http://www.geneontology.org/

Genes (9):
- SLC6A17 (solute carrier family 6 member 17)
- SLC7A5 (solute carrier family 7 member 5)
- SLC6A15 (solute carrier family 6 member 15)
- SLC6A20 (solute carrier family 6 member 20)
- SLC3A2 (solute carrier family 3 member 2)
- SLC6A7 (solute carrier family 6 member 7)
- SLC36A4 (solute carrier family 36 member 4)
- SLC38A2 (solute carrier family 38 member 2)
- SLC1A4 (solute carrier family 1 member 4)

Set: Proline Transport (GO:0015824)
